Organism: Homo sapiens
Source: Harmonizome dataset GO Molecular Function Annotations 2015
Set type: molecular function

Genes (39):
ALKBH8, BCDIN3D, CMTR1, CMTR2, DIMT1, EMG1, FBL, FTSJ1, FTSJ3, HENMT1, MEPCE, METTL1, METTL14, METTL15, METTL16, METTL25B, METTL2A, METTL2B, METTL3, MRM1, MRM2, MRM3, NSUN2, RNMT, SAMTOR,
TARBP1, TFB1M, TFB2M, TGS1, TRDMT1, TRMT1, TRMT13, TRMT1L, TRMT2A, TRMT2B, TRMT5, TRMT61A, TRMT61B, WDR4

Set: rna methyltransferase activity
Catalysis of the transfer of a methyl group from a donor to a nucleoside residue in an RNA molecule. (Gene Ontology, GO_0008173)
Link: http://amigo.geneontology.org/amigo/term/GO:0008173
